Organism: Gallus gallus
Source: Gene Ontology annotations
Aspect: biological process
Evidence codes: IBA biological aspect of ancestor; IEA electronic annotation; IMP mutant phenotype; ISS sequence or structural similarity

Genes annotated directly (2):
- HMGB2 (high mobility group box 2): involved in, ISS; IEA
- SMAD6 (SMAD family member 6): involved in, IMP (occurs in dorsal horn of spinal cord) PMID:21730158

Genes annotated directly: involved in, IBA (11):
A0A8V0XME4, ASCL1, BHLHE40, BHLHE41, HES1, HES5B, HES6, HESC, HEY1, HEYL, LOC107051857

Genes annotated directly: involved in, IEA (9):
- FXR1 (FMR1 autosomal homolog 1)
- KDM1A (lysine demethylase 1A)
- NOS1 (nitric oxide synthase 1)
- PRUNE1 (prune exopolyphosphatase 1)
- YTHDF2 (YTH domain family, member 2)
- FEZF2 (FEZ family zinc finger 2)
- SLIT2 (slit guidance ligand 2)
- RLIM (ring finger protein, LIM domain interacting)
- FEZF1 (FEZ family zinc finger 1)

Further genes annotated to more specific terms (96):
A0A8V0YYC6, ANKRD27, APPL2, ATOH1, B2M, BIN1, BMPR2, CAPRIN2, CDH2, CHODL, CLCF1, CNTF, CNTFR, CTNNB1, CUX2, DAAM2, DBN1, DCT, DIP2B, DISC1, DSCAM, EFNA5, EPHA7, FBXW8, FMR1,
FZD3, GDPD2, GOLGA4, GORASP1, GPER1, HOOK3, INFG, ISLR, ISLR2, JUP, LHX2, LOC101748577, LRP2, LRP4, MAP2, MAP3K13, MAP6, NAP1L1, NEURL1, NF2, NF2L, NOG, NOTCH1, NR1D1, NTN1,
NTRK2, NUMB, OBSL1, PAFAH1B1, PCM1, PLAG1, PLXNB2, PLXNB3, PLXND1, POU4F2, PRKCH, PRKCI, PRTG, PTPRS, QKI, RAB21, RAPGEF2, RASSF10, RELN, ROBO1, SEMA3G, SEMA4D, SEMA7A, SERPINF1, SLITRK1,
SORL1, SOX10, SOX11, SOX8, SS18L1, SYT4, TGFB1, TGM2, THY1, TNFRSF1B, TRIM32, TRPV2, TWF2, ULK1, ULK2, VIM, WNT2, WNT2B, ZFYVE27, ZNF335, ZNF365

GO term: regulation of neurogenesis
Any process that modulates the frequency, rate or extent of neurogenesis, the generation of cells in the nervous system.
Identifier: GO:0050767
Parent terms: is a regulation of nervous system development; is a regulation of cell development
Regulates: regulates neurogenesis
Child terms with annotated genes: regulation of gliogenesis (26); negative regulation of neurogenesis (31); positive regulation of neurogenesis (70)
